Organism: Homo sapiens
Source: Enrichr library PFOCR Pathways 2023
Set type: genes read from a pathway figure of a published paper
Resource: https://pfocr.wikipathways.org/

Genes (9):
PIGN, PIGM, PIGA, PIGH, PIGF, PIGC, MAP7, PIGL, PIGG

Gene set: PMC5555159 S24
Study: PMC5555159
